Gene list: epistaxis
Species: Homo sapiens
Database: Harmonizome dataset HPO Gene-Disease Associations
Description: Bleeding from the nose. (Experimental Factor Ontology, EFO_0003895)
Link: http://compbio.charite.de/hpoweb/showterm?id=HP:0000421
Set type: phenotype
Association: gene-phenotype associations by mapping disease genes to disease phenotypes
Measurement: association by data aggregation

Genes (48):
ACTN1, ACVRL1, CTLA4, ENG, EPOR, F10, F13A1, F2, F5, F7, FERMT3, FGA, FGB, FGG, GATA1, GBA1, GDF2, GFI1B, GGCX, GP1BA, GP1BB, GP6, GP9, HLA-DPB1, HPS1,
HPS6, ITGA2B, ITGB3, JAK2, LYST, MCFD2, MPL, MYD88, MYH9, NBEAL2, P2RY12, PLAU, PRTN3, PTPN22, RASGRP2, RUNX1, SMAD4, STIM1, TBXAS1, TET2, VWF, WAS, WIPF1
